Organism: Rattus norvegicus
Source: Alliance of Genome Resources disease annotations
Evidence codes: IEA electronic annotation

Associated genes (1):
- Tnfrsf13c (TNF receptor superfamily member 13C): implicated via orthology, IEA based on TNFRSF13C (Hsa)

Disease: common variable immunodeficiency 4
A common variable immunodeficiency that has material basis in homozygous mutation in the BAFFR gene (TNFRSF13C), which encodes the B-cell activating factor receptor, on chromosome 22q13.
Identifier: DOID:0081147
Synonyms: ANTIBODY DEFICIENCY DUE TO BAFFR DEFECT; CVID4
Parent terms: is a autosomal recessive disease; is a common variable immunodeficiency
